Organism: Schizosaccharomyces pombe
Source: Gene Ontology annotations
Aspect: biological process
Evidence codes: IBA biological aspect of ancestor; IMP mutant phenotype

Genes annotated directly (1):
- ptr2 (PTR family peptide transporter): involved in, IMP PMID:22226946; IBA

GO term: dipeptide import across plasma membrane
The directed movement of a dipeptide from outside of a cell, across the plasma membrane and into the cytosol.
Identifier: GO:0140206
Parent terms: is a dipeptide transmembrane transport; is a oligopeptide import across plasma membrane
